Organism: Homo sapiens
Source: Harmonizome dataset COMPARTMENTS Curated Protein Localization Evidence Scores
Set type: cellular component
Association: protein-cellular component associations by integrating evidence from manual literature curation
Measurement: association by literature curation

Genes (99):
- CLDN18 (claudin 18)
- CLDN4 (claudin 4)
- CLDN9 (claudin 9)
- ECT2 (epithelial cell transforming 2)
- POPDC1 (popeye domain cAMP effector 1)
- CRB3 (crumbs cell polarity complex component 3)
- RAB13 (RAB13, member RAS oncogene family)
- PLXDC1 (plexin domain containing 1)
- PATJ (PATJ crumbs cell polarity complex component)
- TJP1 (tight junction protein 1)
- TJP3 (tight junction protein 3)
- TJP2 (tight junction protein 2)
- TGFBR1 (transforming growth factor beta receptor 1)
- PARD6A (par-6 family cell polarity regulator alpha)
- PARD6B (par-6 family cell polarity regulator beta)
- PALS1 (protein associated with LIN7 1, MAGUK p55 family member)
- MPP7 (MAGUK p55 scaffold protein 7)
- CLDN5 (claudin 5)
- CLDN7 (claudin 7)
- CLDN8 (claudin 8)
- CLDN15 (claudin 15)
- CLDN14 (claudin 14)
- CLDN17 (claudin 17)
- CLDN16 (claudin 16)
- CLDN11 (claudin 11)
- CLDN12 (claudin 12)
- UBN1 (ubinuclein 1)
- OCLN (occludin)
- MAGI2 (membrane associated guanylate kinase, WW and PDZ domain containing 2)
- AMOT (angiomotin)
- MPDZ (multiple PDZ domain crumbs cell polarity complex component)
- ARHGAP17 (Rho GTPase activating protein 17)
- CLDN20 (claudin 20)
- CLDN19 (claudin 19)
- NPHP4 (nephrocystin 4)
- NPHP1 (nephrocystin 1)
- STRN (striatin)
- CLDN1 (claudin 1)
- PARD3B (par-3 family cell polarity regulator beta)
- APC (APC regulator of Wnt signaling pathway)
- JAML (junction adhesion molecule like)
- NHS (NHS actin remodeling regulator)
- CGN (cingulin)
- RPGRIP1L (RPGRIP1 like)
- AMOTL1 (angiomotin like 1)
- PARD3 (par-3 family cell polarity regulator)
- FRMPD2 (FERM and PDZ domain containing 2)
- RIGI (RNA sensor RIG-I)
- CLMP (CXADR like cell adhesion molecule)
- CXADR (CXADR cell adhesion molecule)
- EPCAM (epithelial cell adhesion molecule)
- SYMPK (symplekin scaffold protein)
- ARHGEF2 (Rho/Rac guanine nucleotide exchange factor 2)
- MARVELD3 (MARVEL domain containing 3)
- CLDN6 (claudin 6)
- SHROOM2 (shroom family member 2)
- CLDN10 (claudin 10)
- ASH1L (ASH1 like histone lysine methyltransferase)
- CLDN2 (claudin 2)
- CLDN22 (claudin 22)
- TBCD (tubulin folding cofactor D)
- WNK4 (WNK lysine deficient protein kinase 4)
- DLG1 (discs large MAGUK scaffold protein 1)
- MARVELD2 (MARVEL domain containing 2)
- MICALL2 (MICAL like 2)
- MTDH (metadherin)
- JAM2 (junctional adhesion molecule 2)
- TJAP1 (tight junction associated protein 1)
- SYNPO (synaptopodin)
- PARD6G (par-6 family cell polarity regulator gamma)
- MAGI3 (membrane associated guanylate kinase, WW and PDZ domain containing 3)
- LIN7B (lin-7 cell polarity scaffold B)
- F11R (F11 receptor)
- LIN7C (lin-7 cell polarity scaffold C)
- VASP (vasodilator stimulated phosphoprotein)
- CLDN24 (claudin 24)
- MAGI1 (membrane associated guanylate kinase, WW and PDZ domain containing 1)
- CLDN3 (claudin 3)
- TRAF4 (TNF receptor associated factor 4)
- ESAM (endothelial cell adhesion molecule)
- YBX3 (Y-box binding protein 3)
- POF1B (POF1B actin binding protein)
- CCDC85C (coiled-coil domain containing 85C)
- WNK3 (WNK lysine deficient protein kinase 3)
- IGSF5 (immunoglobulin superfamily member 5)
- CGNL1 (cingulin like 1)
- CLDN25 (claudin 25)
- LIN7A (lin-7 cell polarity scaffold A)
- JAM3 (junctional adhesion molecule 3)
- CYTH1 (cytohesin 1)
- CCND1 (cyclin D1)
- FRMD4A (FERM domain containing 4A)
- AMOTL2 (angiomotin like 2)
- PRKCZ (protein kinase C zeta)
- CDK4 (cyclin dependent kinase 4)
- CTNNB1 (catenin beta 1)
- FZD5 (frizzled class receptor 5)
- DLG3 (discs large MAGUK scaffold protein 3)
- CDH5 (cadherin 5)

Gene list: occluding junction
A cell-cell junction that seals cells together in an epithelium in a way that prevents even small molecules from leaking from one side of the sheet to the other. (Gene Ontology, GO_0070160)
